DNA replication initiation
Pseudomonas aeruginosa PAO1, Gene Ontology annotations

The process in which DNA-dependent DNA replication is started; it begins when specific sequences, known as origins of replication, are recognized and bound by the origin recognition complex, followed by DNA unwinding.

Identifier: GO:0006270
Synonyms: DNA-dependent DNA replication initiation
Parent terms: is a DNA metabolic process; part of DNA-templated DNA replication
Aspect: biological process
Evidence codes: IBA biological aspect of ancestor; IEA electronic annotation

Genes annotated directly (4):
- priA (primosome assembly protein PriA): involved in, IBA
- dnaA (chromosome replication initiator DnaA): involved in, IEA; IBA
- hupB (DNA-binding protein HU): involved in, IEA
- dnaB (replicative DNA helicase): involved in, IBA
